# purine-specific mismatch base pair DNA N-glycosylase activity

Organism: Pseudomonas aeruginosa PAO1
Source: Gene Ontology annotations
Aspect: molecular function
Evidence codes: IBA biological aspect of ancestor; IEA electronic annotation

Catalysis of the removal of purines present in mismatches, especially opposite oxidized purines, by cleaving the N-C1' glycosidic bond between the target damaged DNA base and the deoxyribose sugar. The reaction releases a free base and leaves an apurinic (AP) site.

Genes annotated directly (1):
- mutY (A/G-specific adenine glycosylase): enables, IEA; IBA

Identifier: GO:0000701
Parent terms: is a mismatch base pair DNA N-glycosylase activity
